BMS-582949
Homo sapiens, DGIdb

Targets (6):
- MAPK14 (mitogen-activated protein kinase 14): inhibitor; ChEMBL, GuideToPharmacology, TdgClinicalTrial
- MAPK11 (mitogen-activated protein kinase 11): TdgClinicalTrial
- MAPK13 (mitogen-activated protein kinase 13): TdgClinicalTrial
- MAPK12 (mitogen-activated protein kinase 12): TdgClinicalTrial
- AHSA1 (activator of HSP90 ATPase activity 1): TTD
- MAP3K20 (mitogen-activated protein kinase kinase kinase 20): TTD
